Disease: Myotonia Congenita
Species: Homo sapiens
Database: DisGeNET, all sources
UMLS: C0027127
Class: Disease or Syndrome

Score 0.3 or more (2):
CLCN1, SCN4A

Score 0.1 to 0.3 (1):
LDB3

Score below 0.1, mostly text-mined (6):
CIC, CLC, DMPK, MSTN, SLC2A1, PRRT2
